Organism: Gallus gallus
Source: Gene Ontology annotations
Aspect: biological process
Evidence codes: IEA electronic annotation

Genes annotated directly (1):
- CHGA (chromogranin A): involved in, IEA

GO term: positive regulation of dense core granule biogenesis
Any process that activates or increases the frequency, rate or extent of dense core granule biogenesis.
Identifier: GO:2000707
Parent terms: is a positive regulation of cellular component biogenesis; is a regulation of dense core granule biogenesis
Regulates: positively regulates dense core granule biogenesis
